Compound: PD093360
Species: Homo sapiens
Database: Probes & Drugs

Targets (4):
- SLC6A2 (solute carrier family 6 member 2): biochemical pActivity 6.62
- SLC6A4 (solute carrier family 6 member 4): biochemical pActivity 8.72
- HRH3 (histamine receptor H3): biochemical pActivity 7.96
- SLC6A3 (solute carrier family 6 member 3): biochemical pActivity 6.0
